Organism: Homo sapiens
Source: DSigDB
Evidence: ChEMBL activity

Targets (1):
- IKBKB (inhibitor of nuclear factor kappa B kinase subunit beta)

Compound: BMS-345541
